# morphogenesis of an epithelial sheet (GO:0002011)

Organism: Drosophila melanogaster
Source: FlyEnrichr library GO Biological Process GeneRIF
Set type: genes linked to the term through PubMed papers that mention both

Genes (9):
- Rac1 (Rac1)
- bsk (basket)
- Pak3 (Pak3)
- fog (folded gastrulation)
- T48 (Transcript 48)
- sgg (shaggy)
- aPKC (atypical protein kinase C)
- zip (zipper)
- awd (abnormal wing discs)
